KDM6A
Homo sapiens, Enrichr library Transcription Factor PPIs

Set type: proteins that physically interact with the named protein or belong to its complex

Genes (26):
- PAGR1 (PAXIP1 associated glutamate rich protein 1)
- WDR82 (WD repeat domain 82)
- H3C1 (H3 clustered histone 1)
- TLE1 (TLE family member 1, transcriptional corepressor)
- ASH2L (ASH2 like, histone lysine methyltransferase complex subunit)
- SMAD9 (SMAD family member 9)
- CDK1 (cyclin dependent kinase 1)
- PPP6R3 (protein phosphatase 6 regulatory subunit 3)
- H3C14 (H3 clustered histone 14)
- NCOA6 (nuclear receptor coactivator 6)
- SMARCA4 (SWI/SNF related BAF chromatin remodeling complex subunit ATPase 4)
- SRF (serum response factor)
- TBX5 (T-box transcription factor 5)
- UBC (ubiquitin C)
- MATR3 (matrin 3)
- PAXIP1 (PAX interacting protein 1)
- RNF2 (ring finger protein 2)
- RBBP5 (RB binding protein 5, histone lysine methyltransferase complex subunit)
- PROSER1 (proline and serine rich 1)
- WDR5 (WD repeat domain 5)
- N4BP2 (NEDD4 binding protein 2)
- GATA4 (GATA binding protein 4)
- GSK3B (glycogen synthase kinase 3 beta)
- CDK2 (cyclin dependent kinase 2)
- H3-4 (H3.4 histone, cluster member)
- ZNF281 (zinc finger protein 281)
